# GOBP_RECEPTOR_CLUSTERING

Organism: Homo sapiens
Source: MSigDB 2026.2.Hs, GO biological process

receptor clustering

Members (56):
- ADAM22 (ADAM metallopeptidase domain 22)
- AGRN (agrin)
- APOE (apolipoprotein E)
- CD53 (CD53 molecule)
- CD81 (CD81 molecule)
- CDH2 (cadherin 2)
- DAG1 (dystroglycan 1)
- DLG1 (discs large MAGUK scaffold protein 1)
- DLG2 (discs large MAGUK scaffold protein 2)
- DLG3 (discs large MAGUK scaffold protein 3)
- DLG4 (discs large MAGUK scaffold protein 4)
- DNAJA3 (DnaJ heat shock protein family (Hsp40) member A3)
- DVL1 (dishevelled segment polarity protein 1)
- FLNA (filamin A)
- FNTA (farnesyltransferase, CAAX box, subunit alpha)
- FZD9 (frizzled class receptor 9)
- GIT1 (GIT ArfGAP 1)
- GPHN (gephyrin)
- GRIK2 (glutamate ionotropic receptor kainate type subunit 2)
- GRIPAP1 (GRIP1 associated protein 1)
- GSN (gelsolin)
- IQSEC2 (IQ motif and Sec7 domain ArfGEF 2)
- ITGA4 (integrin subunit alpha 4)
- ITGAL (integrin subunit alpha L)
- ITGB1BP1 (integrin subunit beta 1 binding protein 1)
- ITGB2 (integrin subunit beta 2)
- ITGB7 (integrin subunit beta 7)
- LAMA1 (laminin subunit alpha 1)
- LAMB1 (laminin subunit beta 1)
- LAMC1 (laminin subunit gamma 1)
- LARGE1 (LARGE xylosyl- and glucuronyltransferase 1)
- LGI1 (leucine rich glioma inactivated 1)
- LHFPL4 (LHFPL tetraspan subfamily member 4)
- LRP4 (LDL receptor related protein 4)
- LRRC7 (leucine rich repeat containing 7)
- MADCAM1 (mucosal vascular addressin cell adhesion molecule 1)
- MAGI2 (membrane associated guanylate kinase, WW and PDZ domain containing 2)
- MESD (mesoderm development LRP chaperone)
- MUSK (muscle associated receptor tyrosine kinase)
- NLGN1 (neuroligin 1)
- NRXN1 (neurexin 1)
- NRXN2 (neurexin 2)
- PICK1 (protein interacting with PRKCA 1)
- PIGR (polymeric immunoglobulin receptor)
- PPFIA1 (PPFI scaffold protein A1)
- PTN (pleiotrophin)
- RAPSN (receptor associated protein of the synapse)
- RELN (reelin)
- SCRIB (scribble planar cell polarity protein)
- SHANK3 (SH3 and multiple ankyrin repeat domains 3)
- SHISA6 (shisa family member 6)
- SHISA7 (shisa family member 7)
- SSH1 (slingshot protein phosphatase 1)
- THY1 (Thy-1 cell surface antigen)
- TNFAIP6 (TNF alpha induced protein 6)
- ZDHHC2 (zDHHC palmitoyltransferase 2)

Exact source: GO:0043113
